Nucleotide Sugars Metabolism
Homo sapiens, SMPDB, Enrichment Map gene sets

Identifier: SMP0087384

Genes (8):
- GALE (UDP-galactose-4-epimerase)
- GALK1 (galactokinase 1)
- GALT (galactose-1-phosphate uridylyltransferase)
- Hex-T
- PGM1 (phosphoglucomutase 1)
- sgl
- Ugp
- Uxs
